Organism: Homo sapiens
Source: miEAA, NPInter mature

microRNAs (4):
- hsa-miR-1183
- hsa-miR-1913
- hsa-miR-1914-3p
- hsa-miR-3202

microRNA set: PLB1
